# lysophospholipase C activity

Organism: Rattus norvegicus
Source: Gene Ontology annotations
Aspect: molecular function
Evidence codes: IDA direct assay; ISO sequence orthology

Hydrolysis of a lysoglycerophospholipid at the first phosphodiester bond between the phosphate and glycerol.

Genes annotated directly (3):
- Gdpd2 (glycerophosphodiester phosphodiesterase domain containing 2): enables, ISO
- Plcg1 (phospholipase C, gamma 1): enables, IDA PMID:7531435
- Plch1 (phospholipase C, eta 1): enables, ISO

Identifier: GO:0140324
Parent terms: is a C-type glycerophospholipase activity
